Organism: Drosophila melanogaster
Source: FlyBase phenotype annotations (phenotypic class, or the anatomical structure affected)

Genes whose perturbation gives this phenotype (7):
- Itpr (Inositol 1,4,5,-trisphosphate receptor): Itpr<1> (maternal effect) PMID:9208856
- mys (myospheroid): mys<11> PMID:9435290
- phtm (phantom): phtm<E7> PMID:10976044
- E2f1 (E2F transcription factor 1): E2f1<164> PMID:9418862
- srp (serpent): srp<PZRV23> PMID:9012522; srp<PZRV15> PMID:9012522; srp<PZRV12> PMID:9012522; 21 more
- spo (spook): spo<1> PMID:10976044
- sro (shroud): sro<1> PMID:10976044

Further genes annotated to more specific terms (89):
abd-A, Antp, arm, arr, barr, bin, byn, cnk, cta, cv-c, CycD, Delta, dpp, dsh, e(y)3, EcR, Egfr, Eip75B, emc, esc, eve, fand, fkh, fog, foi,
FoxK, gbb, Gbeta13F, Ggamma1, Hakai, hh, hkb, if, Kr, La, LanB1, LanB2, lmd, loco, mbc, Med, Mef2, mew, mib2, mor, Myo31DF, nej, neur, opa, Pc,
Pcl, pnt, pygo, raw, Rbf, rhea, RhoGEF2, rib, rols, sad, sax, Sec61alpha, sfl, sgg, sgl, shd, shn, slam, sls, smog, sna, sns, SoxN, stumps, Syx1A,
thr, tin, tkv, tor, trk, trx, tsh, twi, usp, vn, wal, wb, wg, zip

Phenotype: midgut primordium
Any primordium that is a precursor of all or some part of the larval or adult midgut.
Identifier: FBbt:00005246
Parent terms: is a primordium
Child terms with annotated genes: embryonic/larval midgut primordium (91)
